Organism: Homo sapiens
Source: miEAA, GO Annotations indirect mature

microRNAs (139):
hsa-let-7a-5p, hsa-let-7b-5p, hsa-let-7c-5p, hsa-let-7d-5p, hsa-let-7e-5p, hsa-let-7f-5p, hsa-let-7g-5p, hsa-let-7i-5p, hsa-miR-1178-3p, hsa-miR-122b-5p, hsa-miR-1234-3p, hsa-miR-1237-3p, hsa-miR-124-3p, hsa-miR-1248, hsa-miR-1250-3p, hsa-miR-1260a, hsa-miR-1260b, hsa-miR-1294, hsa-miR-132-5p, hsa-miR-134-5p, hsa-miR-153-5p, hsa-miR-1539, hsa-miR-17-5p, hsa-miR-181a-5p, hsa-miR-181b-5p,
hsa-miR-181c-5p, hsa-miR-181d-5p, hsa-miR-188-3p, hsa-miR-18a-3p, hsa-miR-191-3p, hsa-miR-192-5p, hsa-miR-193a-5p, hsa-miR-193b-3p, hsa-miR-202-3p, hsa-miR-214-3p, hsa-miR-215-5p, hsa-miR-3118, hsa-miR-3141, hsa-miR-3148, hsa-miR-3156-3p, hsa-miR-3159, hsa-miR-3189-5p, hsa-miR-3200-3p, hsa-miR-324-3p, hsa-miR-329-3p, hsa-miR-342-3p, hsa-miR-34a-3p, hsa-miR-34a-5p, hsa-miR-3617-3p, hsa-miR-3619-5p,
hsa-miR-362-3p, hsa-miR-3620-3p, hsa-miR-377-3p, hsa-miR-382-3p, hsa-miR-3918, hsa-miR-3929, hsa-miR-3934-3p, hsa-miR-3940-5p, hsa-miR-3943, hsa-miR-412-3p, hsa-miR-4291, hsa-miR-4301, hsa-miR-4308, hsa-miR-4315, hsa-miR-4316, hsa-miR-432-5p, hsa-miR-4446-5p, hsa-miR-4458, hsa-miR-4460, hsa-miR-4478, hsa-miR-4500, hsa-miR-4507, hsa-miR-4514, hsa-miR-4645-5p, hsa-miR-4659a-3p,
hsa-miR-4659b-3p, hsa-miR-4662a-5p, hsa-miR-4668-5p, hsa-miR-4673, hsa-miR-4676-5p, hsa-miR-4677-3p, hsa-miR-4679, hsa-miR-4685-5p, hsa-miR-4692, hsa-miR-4700-3p, hsa-miR-4727-3p, hsa-miR-4733-3p, hsa-miR-4736, hsa-miR-4755-3p, hsa-miR-4778-3p, hsa-miR-483-3p, hsa-miR-484, hsa-miR-495-3p, hsa-miR-504-5p, hsa-miR-548ae-3p, hsa-miR-548ah-3p, hsa-miR-548aj-3p, hsa-miR-548am-3p, hsa-miR-548aq-3p, hsa-miR-548j-3p,
hsa-miR-548x-3p, hsa-miR-5582-3p, hsa-miR-5688, hsa-miR-575, hsa-miR-582-3p, hsa-miR-601, hsa-miR-6072, hsa-miR-627-5p, hsa-miR-645, hsa-miR-665, hsa-miR-6750-3p, hsa-miR-6757-5p, hsa-miR-6768-3p, hsa-miR-6808-5p, hsa-miR-6837-5p, hsa-miR-6868-3p, hsa-miR-6870-3p, hsa-miR-6891-3p, hsa-miR-6893-5p, hsa-miR-6895-5p, hsa-miR-7-1-3p, hsa-miR-7-2-3p, hsa-miR-7107-5p, hsa-miR-744-5p, hsa-miR-761,
hsa-miR-769-5p, hsa-miR-8078, hsa-miR-8081, hsa-miR-8485, hsa-miR-873-5p, hsa-miR-874-5p, hsa-miR-877-5p, hsa-miR-922, hsa-miR-92a-3p, hsa-miR-93-3p, hsa-miR-937-5p, hsa-miR-940, hsa-miR-942-5p, hsa-miR-98-5p

microRNA set: positive regulation of organelle organization (GO:0010638)
